Organism: Saccharomyces cerevisiae
Source: YeastEnrichr library GO Molecular Function 2018
Set type: genes annotated to a Gene Ontology molecular function

Genes (17):
- SKN1 (beta-glucan synthesis-associated protein SKN1)
- SCW10 (putative family 17 glucosidase)
- HPF1 (mannoprotein)
- EGT2 (Egt2p)
- DSE2 (Dse2p)
- SUN4 (putative glucosidase SUN4)
- SCW4 (putative family 17 glucosidase)
- SGA1 (glucan 1,4-alpha-glucosidase)
- PGU1 (endo-polygalacturonase)
- YPC1 (phytoceramidase)
- MAL12 (alpha-glucosidase MAL12)
- YDC1 (alkaline dihydroceramidase)
- KRE6 (beta-glucan synthesis-associated protein KRE6)
- CTS1 (chitinase)
- SUC2 (beta-fructofuranosidase SUC2)
- MAL32 (alpha-glucosidase MAL32)
- CTS2 (putative chitinase)

Set: hydrolase activity, hydrolyzing O-glycosyl compounds (GO:0004553)
